Organism: Homo sapiens
Source: Harmonizome dataset Biocarta Pathways
Set type: pathway
Association: protein-pathway associations from curated pathways
Measurement: association by literature curation

Genes (10):
- AGT (angiotensinogen)
- CCL11 (C-C motif chemokine ligand 11)
- CCL4 (C-C motif chemokine ligand 4)
- CXCL12 (C-X-C motif chemokine ligand 12)
- EDN1 (endothelin 1)
- F2 (coagulation factor II, thrombin)
- GNAQ (G protein subunit alpha q)
- GNB1 (G protein subunit beta 1)
- GNGT1 (G protein subunit gamma transducin 1)
- TUB (TUB bipartite transcription factor)

Set: g-protein signaling through tubby proteins
Link: http://cgap.nci.nih.gov/Pathways/BioCarta/h_tubbyPathway
